Cell type: Leukocytes, Lung
Species: Homo sapiens
Database: singleCellBase
Papers: Host-Viral Infection Maps Reveal Signatures of Severe COVID-19 Patients | FBXO17 promotes cell proliferation through activation of Akt in lung adenocarcinoma cells
Tissue: Lung

Markers, PMID 32479746 (1):
CFTR

Markers, PMID 30359271 (1):
PTPRC
